Organism: Danio rerio
Source: Alliance of Genome Resources disease annotations
Evidence codes: IEA electronic annotation

Associated genes (1):
- wdr19 (WD repeat domain 19): implicated via orthology, IEA based on WDR19 (Hsa)

Disease: nephronophthisis 13
A nephronophthisis that has material basis in homozygous or compound heterozygous mutation in the WDR19 gene on chromosome 4p14.
Identifier: DOID:0111121
Synonyms: NPHP13
Parent terms: is a nephronophthisis
